Gene list: azurophil granule
Species: Homo sapiens
Database: Harmonizome dataset GO Cellular Component Annotations 2023
Description: Primary lysosomal granule found in neutrophil granulocytes. Contains a wide range of hydrolytic enzymes and is released into the extracellular fluid. (Gene Ontology, GO_0042582)
Link: http://amigo.geneontology.org/amigo/term/GO:0042582
Set type: cellular component
Association: gene-cellular component associations from curated gene annotations
Measurement: association by literature curation

Genes (156):
MAPK1 ARSB BPI PADI2 PYCARD CEACAM6 CPNE3 RAB3D GDI2 LPCAT1 PRSS57 SURF4 PTGES2 GALNS GAA FABP5 TUBB4B PSAP RETN TUBB2A LGALS13 CREG1 DEFA1 IST1 PIGR
C3 ABCA13 ELANE ANXA2 RAB44 GRN NAPRT MAGT1 CCT2 GUSB ARG1 ORM2 HEBP2 VAPA GLIPR1 NHLRC3 SNAP23 PRSS8 LAMP2 HEXA RAB5C DPP7 PRCP STXBP2 ARSA
GNS GGH ATP8A1 CTSG DDOST DEFA3 GLA TADA2A TRAPPC1 ATP6V0C DNAJC13 PSEN1 RAP1B AZU1 GM2A MANBA SNAP29 BRI3 CPPED1 GLB1 HRNR ACP3 MAN2B1 CCT8 ARHGAP45
FUCA1 S100A7 VCP TMEM179B OLFM4 AGA MPO RNASET2 FPR1 NDUFC2 STX3 RNASE2 CMTM6 FRK SYNGR1 STX7 DNAJC5 NFAM1 PA2G4 ARL8A GCA C6orf120 LYZ CYB5R3 TOM1
MNDA VAMP1 PRKCD VAMP8 ACTR2 LAMTOR1 STK11IP CEACAM8 STOM NPC2 TXNDC5 VAMP7 RAB37 MGST1 ATP11B B4GALT1 BST2 DEFA4 DSN1 CPNE1 CTSA PRDX6 C3AR1 SERPINB3 VNN1
PRSS2 PRTN3 IRAG2 SLC18A1 HEXB SDCBP FAF2 CD63 SLCO4C1 PYGB IMPDH1 FUCA2 DNAJC3 HFE ACTR10 CKAP4 UNC13D PSMD1 ANXA11 TOLLIP SERPINA3 FTL CDC50A DYNC1H1 LAMP1
CTSC CD68 TTR ACLY NCSTN RNASE3
